Organism: Homo sapiens
Source: miEAA, miRWalk GO mature

microRNAs (8):
- hsa-let-7b-5p
- hsa-miR-124-3p
- hsa-miR-125b-5p
- hsa-miR-155-5p
- hsa-miR-193b-3p
- hsa-miR-196a-5p
- hsa-miR-221-3p
- hsa-miR-98-5p

microRNA set: GO0032119 sequestering of zinc ion
